# Weill-Marchesani syndrome 1

Organism: Drosophila melanogaster
Source: Alliance of Genome Resources disease annotations
Evidence codes: IEA electronic annotation

A Weill-Marchesani syndrome that has material basis in homozygous or compound heterozygous mutation in the ADAMTS10 gene on chromosome 19p13.

Associated genes (1):
- AdamTS-B (ADAM metallopeptidase with thrombospondin type 1 motif B): implicated via orthology, IEA based on ADAMTS10 (Hsa)

Identifier: DOID:0061273
Synonyms: ADAMTS10-RELATED CONDITION; WMS1
Parent terms: is a Weill-Marchesani syndrome; is a autosomal recessive disease
